Organism: Homo sapiens
Source: Harmonizome dataset GO Molecular Function Annotations 2015
Set type: molecular function

Genes (30):
CCS CHCHD4 DNAJC10 ENOX2 ERO1A ERO1B GFER GLRX GLRX2 GLRX3 GLRX5 GRXCR1 GSR GSTK1 GSTO1 GSTO2 PDIA2 PDIA3 PTGES2 SH3BGRL3 STAB1 STAB2 TMX1 TXN TXN2
TXNDC2 TXNDC8 TXNL1 TXNRD1 TXNRD3

Gene list: disulfide oxidoreductase activity
Catalysis of the reaction: substrate with reduced sulfide groups = substrate with oxidized disulfide bonds. (Gene Ontology, GO_0015036)
Link: http://amigo.geneontology.org/amigo/term/GO:0015036
